microRNA set: GJA1
Species: Gallus gallus
Database: miEAA, miRTarBase mature

microRNAs (2):
gga-miR-199-5p, gga-miR-23b-5p
